Organism: Homo sapiens
Source: Enrichr library DisGeNET
Set type: genes associated with a disease
Resource: https://www.disgenet.org

Genes (729):
HCCS, GZMM, TXLNA, EP300, ACVRL1, LOC105379528, MTHFR, VPREB3, STK38, PGR, PIK3CG, MS4A1, SLPI, ANXA1, SEMA6A, CIB2, NCR3LG1, ASAP1, MALT1, KIT, TP53BP1, AURKA, FGFR1, ANXA2, MDM4,
TNFSF14, MYBL1, MYCL, MORC4, PRKACG, MIR196A1, XBP1, ADA, CXADRP1, BBC3, KIR3DL2, MIR29B1, KDSR, MIR223, ZFYVE9, TLK1, NOTCH2, SOD2, MIR106A, ASAP2, CDR3, CD6, STMN1, TNFSF13B, TEK,
ANGPT2, TRAF2, DOHH, CDH13, CFAP69, CD53, FOXP1, ALK, PMAIP1, SERPINA9, FBXO11, CREBBP, G6PD, BDNF, LOC390714, XRCC4, NCOR2, PAFAH1B1, IL1RN, MIR143, BIRC5, PBK, IL1B, ABCG2, ICAM1,
KLHL6, MTBP, FASLG, HSPB3, PIM1, TNFAIP3, CARD10, SLC2A2, BAK1, LYN, COMMD3, GSTO1, CHUK, DDX6, BAD, SRC, CRK, REL, MKI67, MIR34A, CXCL13, GHRH, MSH3, IRF5, PPARG,
IL11RA, MAPK8, CDC42, CSF3, PDLIM7, NFKB2, SLC2A1, GLB1, HSPB1, VEGFC, B2M, PIM2, GCSAM, BMF, CD70, MOS, CASP3, VEGFA, SPRY2, GSTT1, IGL, MAP3K12, STAT3, NR3C1, MAP4,
PAPOLA, TRIM13, PSMD9, IGHD, PTPN11, KMT2B, IL1R1, MCL1, TPM3, IGK, MIR18A, DDIT3, PIKFYVE, CDKN1B, EGLN3, RELA, KLF4, GOSR1, CD79B, NFKBIE, PDCD4, CSNK2A1, PTK2B, BIRC3, MIR15A,
CXCL9, IGHV3-75, AIMP2, IFI27, MSC, CDKN1C, TNF, HLA-DOA, PKM, ARID1A, BNIP3, ETV5, CDK2, UVRAG, NES, CDK15, HDAC4, CTSC, ISG20, CA9, GSTM1, EPHB2, FHIT, MIR146B, CDKN1A,
IL31, IGHV3-23, NAIP, IGF1, NR4A1, CDKN2B, LIG4, PTPN1, FOXM1, SNORD14C, SYK, BCAP31, VAV3, BLNK, GAS5, MIR17HG, LAIR1, RNASEH1, MIR519D, ADCYAP1R1, EZH2, PTPRC, UBR1, TMED5, CREB1,
HOXC6, TAT, BMI1, PLK1, PSMG1, HBG1, MIR16-1, TLR4, CCND1, CSE1L, SMAD1, STAT5B, PSMD10, TSPO, RIT2, TNFSF10, IL27, GSTP1, TCL1A, SAR1A, ABCB1, PRKN, PRF1, MIR150, IL21,
TUSC2, BCOR, PIAS2, ARR3, CCR2, PRC1, BIRC2, EIF4A2, TIA1, MIR106B, ROS1, VAV1, DEXI, PTPRG, PMS1, DNALI1, RARG, DUSP4, AMACR, SLC3A2, PRKAR1A, KMT2D, CD274, RIPK1, FCGR3A,
FCGRT, EBI3, FOXO1, BCL10, SF3B1, MIR155HG, IGH, ZAP70, NAT2, FN1, STAT5A, DUSP5, HSPB2, ETV6, SMIM10L2A, FGFR4, ITGAE, DNMT3B, BRD2, CASP8, MIR148A, BAG1, VIM, CLEC4D, JAK2,
PTGS2, EIF4A1, MAP3K19, CD5, SH2D3A, PTGER4, BCL6, LCP1, PKD1, BTG1, LITAF, FAU, POU2F1, TRBV16, MTA3, MIR29A, POTEF, ERCC2, PTPRJ, BCL11A, FCGR2A, CD28, CARD11, HAL, DLK1,
IFNG, TNFRSF10B, MNDA, PIM3, BID, RIMS2, DUSP2, NRAS, POLDIP2, USP9X, ABL1, COL11A2, IGF1R, MTOR, PIK3CA, CCKBR, PAX5, TMED7, CCL17, SLC22A1, CBLL2, IL10RA, CXCR5, RUNX1T1, MDM2,
MFHAS1, RHOA, CD40LG, PDE4B, ANP32B, H2AX, HIP1, MIR339, BCL2L1, CD40, CEBPB, PTHLH, IFN1@, FYRD1, NPM1, HAVCR2, CSF2, PDCD2, CBFA2T3, SAMD9L, TRGC1, RUNX1, CD44, STS, CASR,
CD19, CLTC, TET1, PIK3CD, XIAP, ACTB, MPO, IL1A, MIR196B, MTA1, MIR29B2, TP53, RHOH, TCL1B, PTPRO, BRAFP1, MAPK1, FLT4, ERCC1, DTX3L, DCLRE1C, CCNE1, BRCA2, IL22, RTEL1,
CHEK1, BRAF, EGR1, MAPK3, CFLAR, CDK16, BCL2, CEACAM5, TIMP1, CCR5, LMNA, GBA1, BAX, HSPH1, MTPAP, F3, SNORD15A, LMO2, CTCF, FAS, DYNLL1, HDAC3, MSH2, IL4I1, HES1,
NOS1, HTC2, CSF1R, IL10, BCL9, TNFRSF6B, MTR, DAP, MYCN, PDHX, IFNA1, ACSF3, MRPL28, AHSA1, LONP1, IL4, TLR2, MIR127, NFATC1, FCRLA, MAP3K14, MUC1, EIF4EBP1, CD22, ZNF248,
HLA-G, NBEAP1, JAK3, EFNB3, PRDM2, CEL, GATA1, TRGV3, ERBB2, DPP4, PCGF6, SIRT4, TGFBR2, ETS1, PER2, MIB1, LGALS3, IGHV3-69-1, NR0B2, ASCC3, PRKCB, ASNS, IL5, CX3CR1, GPX4,
FGFR3, INPP5D, BACH2, CASP9, MAP3K20, HDAC6, KMT2A, PEG3, REG3A, IL7, ABCC2, ESPL1, MIR145, HSPA5, PRMT5, CDK4, BAG3, IL10RB, SOX11, AICDA, TBC1D9, POT1, CYLD, TNFSF9, AKT1,
UCP2, SPG7, HGF, FBXW7, IL6, CASP6, TAL1, PTPN6, CES2, WNT5A, HIC1, MYD88, PCDH10, NCAM1, ISCU, LYL1, PIGR, VDAC2, TICAM2, HOXC5, PEBP4, LGALS1, IL17C, TNFRSF9, SPRR1A,
RANGAP1, MME, MIR17, TBL1XR1, BTK, FCER2, ATMIN, ANXA5, NOS2, CCND2, PXN, VTCN1, ESR2, CDKN2A, PIK3CB, IRS2, CXCR3, TSPAN33, BCL2A1, CYP17A1, STAP2, ATM, TRG, CXCR4, BCL2L10,
PRDM1, PTEN, MIR155, MRPS30, SPN, VEGFD, CBL, CCND3, IFNA13, SOCS3, CLU, TP63, TP73, TNFSF13, STK39, IGHV3OR16-7, PDAP1, SMURF2, NR1I3, HGFAC, FGF3, MUM1, APRT, MUL1, H6PD,
RALBP1, ZBTB17, TSC1, CEBPA, CKAP4, SCLY, EAF2, IL9, PON1, HYAL2, STAT6, METAP2, AHI1, OPN1SW, CD86, MIR1224, JAM3, MMP9, LOC102723407, ITK, TMED7-TICAM2, CDH1, TRAF3, TNFRSF8, CD14,
GLI2, TET2, FCGR2B, MORC1, RASGRP1, COMMD3-BMI1, MYC, TLX1, TGFB1, CD38, IRF4, INSR, CD27, ATN1, TRPC6, LRP12, FLT1, BECN1, ZNRD2, CHI3L1, IL2, VDR, NME1, SDC1, IL13,
LEP, RTL10, BCR, TNFRSF10A, RIPK4, BIK, FCER1A, SLC27A5, TNFRSF13C, MIR142, MLH1, SIRT1, LYPD5, JUNB, MCTS1, RARA, HTRA2, HUWE1, SH2D1A, MAP2K1, SPI1, IL2RA, ITM2B, MIP, TRBV20OR9-2,
CCNB1, TCEAL7, MMP2, CXCL12, ZEB1, MAPK14, CNBP, IL15, KLF2, SREBF1, MEF2D, MCF2, PDX1, TRB, TNFRSF12A, TRIO, CIB1, RPE65, ONECUT2, CIITA, THY1, CLEC10A, CDT1, CXCL8, PIK3R1,
SIGLEC10, NACC1, SNORD14E, VCAM1, PARP9, SNORD14B, GNE, SET, KLF6, YWHAE, CNTN2, TARP, KRT7, NUCLEOLIN, SETD3, FH, SLC28A3, ABCC1, CILK1, CXADR, NAT8B, EPO, BCL2L11, JAG1, POU2F2,
PARP1, CD79A, ESR1, TLR9, TRBC1, KDR, SNORD35B, EPHA7, AKT2, SNORD14D, CD80, SLC2A4, FCRL5, BLM, MAPK9, IL15RA, RNF19A, GRIK2, UCP1, IFNGR1, SQSTM1, KRT20, LINC01194, ERCC5, PCNA,
ARHGAP24, DECR1, BCL3, MIR28, GRAP2, SOAT1, PLXNA2, NXT1, MGMT, IL12A, ANGPT1, GAPDH, SLC22A2, CDK6, REV3L, PRTN3, HT, DCTN6, ID2, NOTCH1, IL3RA, FGF2, DSG2, CCNH, SOCS1,
SUB1, TIMP2, NFKB1, TERT

Gene list: B-Cell Lymphomas
